# foxo1

Organism: Homo sapiens
Source: Harmonizome dataset GeneRIF Biological Term Annotations
Set type: biological term
Association: gene-biological term associations from literature-supported statements describing functions of genes
Measurement: association by literature curation

forkhead box O1. This gene belongs to the forkhead family of transcription factors which are characterized by a distinct forkhead domain. The specific function of this gene has not yet been determined; however, it may play a role in myogenic growth and differentiation. Translocation of this gene with PAX3 has been associated with alveolar rhabdomyosarcoma. [provided by RefSeq, Jul 2008] (NCBI Entrez Gene Database, 2308)

Genes (142):
- ABCB1 (ATP binding cassette subfamily B member 1)
- ADIPOR1 (adiponectin receptor 1)
- ADIPOR2 (adiponectin receptor 2)
- AGK (acylglycerol kinase)
- AKT1 (AKT serine/threonine kinase 1)
- ANGPT2 (angiopoietin 2)
- AR (androgen receptor)
- ATG7 (autophagy related 7)
- AURKA (aurora kinase A)
- AURKB (aurora kinase B)
- BCL2L11 (BCL2 like 11)
- C5 (complement C5)
- CCN3 (cellular communication network factor 3)
- CCND1 (cyclin D1)
- CDC25A (cell division cycle 25A)
- CDK1 (cyclin dependent kinase 1)
- CDK2 (cyclin dependent kinase 2)
- CDK4 (cyclin dependent kinase 4)
- CDKN1A (cyclin dependent kinase inhibitor 1A)
- CDKN1B (cyclin dependent kinase inhibitor 1B)
- CHUK (component of inhibitor of nuclear factor kappa B kinase complex)
- COP1 (COP1 E3 ubiquitin ligase)
- CP (ceruloplasmin)
- CREBBP (CREB binding lysine acetyltransferase)
- CSF1 (colony stimulating factor 1)
- CYP17A1 (cytochrome P450 family 17 subfamily A member 1)
- CYP7A1 (cytochrome P450 family 7 subfamily A member 1)
- EDN1 (endothelin 1)
- EGF (epidermal growth factor)
- EGFR (epidermal growth factor receptor)
- EP300 (EP300 lysine acetyltransferase)
- EWSR1 (EWS RNA binding protein 1)
- EZH2 (enhancer of zeste 2 polycomb repressive complex 2 subunit)
- FBXO32 (F-box protein 32)
- FGFR1 (fibroblast growth factor receptor 1)
- FHL2 (four and a half LIM domains 2)
- FLI1 (Fli-1 proto-oncogene, ETS transcription factor)
- FLT3 (fms related receptor tyrosine kinase 3)
- FOXA2 (forkhead box A2)
- FOXD1 (forkhead box D1)
- FOXL2 (forkhead box L2)
- FOXO1 (forkhead box O1)
- FOXO3 (forkhead box O3)
- FOXO4 (forkhead box O4)
- FOXO6 (forkhead box O6)
- FOXP1 (forkhead box P1)
- FOXP3 (forkhead box P3)
- G6PC1 (glucose-6-phosphatase catalytic subunit 1)
- GCK (glucokinase)
- GNA12 (G protein subunit alpha 12)
- GOLPH3 (golgi phosphoprotein 3)
- GSK3B (glycogen synthase kinase 3 beta)
- HDAC1 (histone deacetylase 1)
- HNF4A (hepatocyte nuclear factor 4 alpha)
- HRAS (HRas proto-oncogene, GTPase)
- HTT (huntingtin)
- ID1 (inhibitor of DNA binding 1)
- ID3 (inhibitor of DNA binding 3)
- IGF1 (insulin like growth factor 1)
- IGFBP1 (insulin like growth factor binding protein 1)
- IL10 (interleukin 10)
- IL1B (interleukin 1 beta)
- INS (insulin)
- IRF3 (interferon regulatory factor 3)
- IRS1 (insulin receptor substrate 1)
- IRS2 (insulin receptor substrate 2)
- KLF9 (KLF transcription factor 9)
- LEP (leptin)
- LHB (luteinizing hormone subunit beta)
- MAP3K7 (mitogen-activated protein kinase kinase kinase 7)
- MAPK1 (mitogen-activated protein kinase 1)
- MAPK14 (mitogen-activated protein kinase 14)
- MAPK3 (mitogen-activated protein kinase 3)
- MAPK8 (mitogen-activated protein kinase 8)
- MIR135B (microRNA 135b)
- MIR182 (microRNA 182)
- MIR223 (microRNA 223)
- MIR27A (microRNA 27a)
- MIR370 (microRNA 370)
- MIR582 (microRNA 582)
- MIR96 (microRNA 96)
- MLXIPL (MLX interacting protein like)
- MMP1 (matrix metallopeptidase 1)
- MMP7 (matrix metallopeptidase 7)
- MMP9 (matrix metallopeptidase 9)
- MTDH (metadherin)
- MTOR (mechanistic target of rapamycin kinase)
- MTTP (microsomal triglyceride transfer protein)
- MYC (MYC proto-oncogene, bHLH transcription factor)
- NFKB1 (nuclear factor kappa B subunit 1)
- NLK (nemo like kinase)
- NR1H3 (nuclear receptor subfamily 1 group H member 3)
- NR3C2 (nuclear receptor subfamily 3 group C member 2)
- OSTN (osteocrin)
- PARP1 (poly(ADP-ribose) polymerase 1)
- PCK1 (phosphoenolpyruvate carboxykinase 1)
- PDX1 (pancreatic and duodenal homeobox 1)
- PGR (progesterone receptor)
- PIK3CA (phosphatidylinositol-4,5-bisphosphate 3-kinase catalytic subunit alpha)
- POMC (proopiomelanocortin)
- POU5F1 (POU class 5 homeobox 1)
- PPARG (peroxisome proliferator activated receptor gamma)
- PPARGC1A (PPARG coactivator 1 alpha)
- PPP2R2A (protein phosphatase 2 regulatory subunit Balpha)
- PRKAA1 (protein kinase AMP-activated catalytic subunit alpha 1)
- PRKCA (protein kinase C alpha)
- PSME3 (proteasome activator subunit 3)
- QKI (QKI, KH domain containing RNA binding)
- RAG1 (recombination activating 1)
- RAG2 (recombination activating 2)
- RUNX2 (RUNX family transcription factor 2)
- S1PR1 (sphingosine-1-phosphate receptor 1)
- S1PR4 (sphingosine-1-phosphate receptor 4)
- SCN5A (sodium voltage-gated channel alpha subunit 5)
- SELL (selectin L)
- SET (SET nuclear proto-oncogene)
- SGK1 (serum/glucocorticoid regulated kinase 1)
- SIRT1 (sirtuin 1)
- SIRT2 (sirtuin 2)
- SIRT6 (sirtuin 6)
- SKP2 (S-phase kinase associated protein 2)
- SOX2 (SRY-box transcription factor 2)
- SP1 (Sp1 transcription factor)
- SREBF1 (sterol regulatory element binding transcription factor 1)
- STAT1 (signal transducer and activator of transcription 1)
- STAT3 (signal transducer and activator of transcription 3)
- STUB1 (STIP1 homology and U-box containing protein 1)
- TCF3 (transcription factor 3)
- TEK (TEK receptor tyrosine kinase)
- TGFB1 (transforming growth factor beta 1)
- THBS1 (thrombospondin 1)
- TIMP3 (TIMP metallopeptidase inhibitor 3)
- TNF (tumor necrosis factor)
- TP53 (tumor protein p53)
- TRIM63 (tripartite motif containing 63)
- TRPC1 (transient receptor potential cation channel subfamily C member 1)
- TXNIP (thioredoxin interacting protein)
- VCAM1 (vascular cell adhesion molecule 1)
- XBP1 (X-box binding protein 1)
- YTHDC1 (YTH N6-methyladenosine RNA binding protein C1)
- YWHAB (tyrosine 3-monooxygenase/tryptophan 5-monooxygenase activation protein beta)
- YWHAG (tyrosine 3-monooxygenase/tryptophan 5-monooxygenase activation protein gamma)
